LCOR
Homo sapiens, miEAA, NPInter mature

microRNAs (127):
- hsa-miR-4284
- hsa-miR-412-3p
- hsa-miR-1301-3p
- hsa-miR-3152-3p
- hsa-miR-217-5p
- hsa-miR-636
- hsa-miR-196b-3p
- hsa-miR-376c-3p
- hsa-miR-3155a
- hsa-miR-548c-3p
- hsa-miR-664a-3p
- hsa-miR-888-3p
- hsa-miR-409-3p
- hsa-miR-548j-5p
- hsa-miR-1279
- hsa-miR-372-3p
- hsa-miR-520f-3p
- hsa-miR-633
- hsa-miR-1200
- hsa-miR-548w
- hsa-miR-146a-3p
- hsa-miR-520a-3p
- hsa-miR-520c-3p
- hsa-miR-613
- hsa-miR-4306
- hsa-miR-381-3p
- hsa-miR-301a-3p
- hsa-miR-649
- hsa-miR-302d-3p
- hsa-miR-567
- hsa-miR-129-5p
- hsa-miR-629-3p
- hsa-miR-196a-3p
- hsa-miR-10a-3p
- hsa-miR-3154
- hsa-miR-300
- hsa-miR-591
- hsa-miR-92b-3p
- hsa-miR-877-3p
- hsa-miR-4295
- hsa-miR-4282
- hsa-miR-338-3p
- hsa-miR-483-3p
- hsa-miR-380-3p
- hsa-miR-1276
- hsa-miR-26b-3p
- hsa-miR-616-3p
- hsa-miR-548d-3p
- hsa-miR-520e-3p
- hsa-miR-548i
- hsa-miR-3174
- hsa-miR-2115-3p
- hsa-miR-1297
- hsa-miR-3065-3p
- hsa-miR-373-3p
- hsa-miR-4275
- hsa-miR-103a-2-5p
- hsa-miR-484
- hsa-miR-935
- hsa-miR-548a-5p
- hsa-miR-135b-3p
- hsa-miR-32-3p
- hsa-miR-1305
- hsa-miR-218-1-3p
- hsa-miR-1-3p
- hsa-miR-302e
- hsa-miR-885-3p
- hsa-miR-512-3p
- hsa-miR-143-3p
- hsa-miR-301b-3p
- hsa-miR-136-3p
- hsa-miR-485-3p
- hsa-miR-185-3p
- hsa-miR-454-3p
- hsa-miR-302c-3p
- hsa-miR-513b-5p
- hsa-miR-367-3p
- hsa-miR-548h-5p
- hsa-miR-590-3p
- hsa-miR-583
- hsa-miR-363-3p
- hsa-miR-513a-3p
- hsa-miR-335-3p
- hsa-miR-138-2-3p
- hsa-miR-423-3p
- hsa-miR-124-3p
- hsa-miR-25-3p
- hsa-miR-92a-1-5p
- hsa-miR-3163
- hsa-miR-206
- hsa-miR-1253
- hsa-miR-548b-3p
- hsa-miR-520d-3p
- hsa-miR-520b-3p
- hsa-miR-3188
- hsa-miR-17-3p
- hsa-miR-155-3p
- hsa-miR-3179
- hsa-miR-135a-5p
- hsa-miR-580-3p
- hsa-miR-892b
- hsa-miR-548x-3p
- hsa-miR-9-3p
- hsa-miR-142-3p
- hsa-miR-130b-3p
- hsa-miR-2054
- hsa-miR-137-3p
- hsa-miR-3144-3p
- hsa-miR-942-5p
- hsa-miR-3184-5p
- hsa-miR-24-2-5p
- hsa-miR-302a-3p
- hsa-miR-374a-3p
- hsa-miR-499a-3p
- hsa-miR-302b-3p
- hsa-miR-181a-2-3p
- hsa-miR-10b-3p
- hsa-miR-205-3p
- hsa-miR-4311
- hsa-miR-559
- hsa-miR-3074-3p
- hsa-miR-361-3p
- hsa-miR-921
- hsa-miR-145-3p
- hsa-miR-27b-3p
- hsa-miR-130a-3p
- hsa-miR-193b-3p
